Organism: Homo sapiens
Source: Harmonizome dataset GAD Gene-Disease Associations
Set type: disease
Association: gene-disease associations curated from genetic association studies
Measurement: genetic association by data aggregation from genome-wide association and other genetic association studies

Genes (27):
- ACE (angiotensin I converting enzyme)
- ALPK2 (alpha kinase 2)
- APOC3 (apolipoprotein C3)
- APOE (apolipoprotein E)
- CD226 (CD226 molecule)
- CDH20 (cadherin 20)
- CTBP1 (C-terminal binding protein 1)
- CYP27B1 (cytochrome P450 family 27 subfamily B member 1)
- CYP2R1 (cytochrome P450 family 2 subfamily R member 1)
- DCC (DCC netrin 1 receptor)
- ELMO1 (engulfment and cell motility 1)
- IL1B (interleukin 1 beta)
- LIPC (lipase C, hepatic type)
- MBD2 (methyl-CpG binding domain protein 2)
- MBP (myelin basic protein)
- MTHFR (methylenetetrahydrofolate reductase)
- NEDD4L (NEDD4 like E3 ubiquitin protein ligase)
- NOS3 (nitric oxide synthase 3)
- PHLPP1 (PH domain and leucine rich repeat protein phosphatase 1)
- PIGN (phosphatidylinositol glycan anchor biosynthesis class N)
- PTGR3 (prostaglandin reductase 3)
- SERPINB13 (serpin family B member 13)
- SERPINB2 (serpin family B member 2)
- VDR (vitamin D receptor)
- VPS4B (vacuolar protein sorting 4 homolog B)
- ZNF236 (zinc finger protein 236)
- ZNF407 (zinc finger protein 407)

Gene set: diabetic nephropathy
disease cluster belonging to disease group renal (Genetic Association Database)
